GO term: positive regulation of actin filament depolymerization
Species: Saccharomyces cerevisiae S288C
Database: Gene Ontology annotations
Description: Any process that activates or increases the frequency, rate or extent of actin depolymerization.
Identifier: GO:0030836
Synonyms: actin filament destabilization; positive regulation of actin depolymerization; up regulation of actin filament depolymerization; up-regulation of actin filament depolymerization; upregulation of actin filament depolymerization
Parent terms: is a regulation of actin filament depolymerization; is a positive regulation of cytoskeleton organization; is a positive regulation of protein depolymerization; is a positive regulation of supramolecular fiber organization
Regulates: positively regulates actin filament depolymerization
Child terms with annotated genes: negative regulation of barbed-end actin filament capping (2)
Aspect: biological process
Evidence codes: IDA direct assay

Genes annotated directly (2):
- SRV2 (adenylate cyclase-binding protein): involved in, IDA PMID:26458246
- TWF1 (twinfilin TWF1): involved in, IDA PMID:26458246

Further genes annotated to more specific terms (2):
AIM21, TDA2
